Organism: Rattus norvegicus
Source: Gene Ontology annotations
Aspect: biological process
Evidence codes: ISO sequence orthology

Genes annotated directly (1):
- Cdh5 (cadherin 5): involved in, ISO

Genes annotated directly: acts upstream of or within, ISO (4):
Cfh, Cr1l, Cd59b, Cd55

Shown not to apply (3):
- Il10 (interleukin 10): involved in, ISO
- Il11 (interleukin 11): involved in, ISO
- Tgfb2 (transforming growth factor, beta 2): involved in, ISO

Further genes annotated to more specific terms (9):
Cldn5, Hsp90ab1, Stat6, Il4, Clu, Jak3, Cd5l, Foxo1, Il13

GO term: regulation of complement-dependent cytotoxicity
Any process that modulates the frequency, rate or extent of complement-dependent cytotoxicity.
Identifier: GO:1903659
Parent terms: is a regulation of cell killing
Regulates: regulates complement-dependent cytotoxicity
Child terms with annotated genes: negative regulation of complement-dependent cytotoxicity (8); positive regulation of complement-dependent cytotoxicity (2)
